# positive regulation of inflammatory response to wounding

Organism: Bos taurus
Source: Gene Ontology annotations
Aspect: biological process
Evidence codes: IEA electronic annotation

Any process that activates or increases the frequency, rate or extent of the inflammatory response to wounding.

Genes annotated directly (1):
- GRN (granulin precursor): involved in, IEA

Identifier: GO:0106016
Parent terms: is a positive regulation of inflammatory response; is a regulation of inflammatory response to wounding; is a positive regulation of response to wounding
Regulates: positively regulates inflammatory response to wounding
